# MP_ABNORMAL_KIDNEY_ENZYME_COENZYME_ACTIVITY

Organism: Mus musculus
Source: MSigDB 2026.2.Mm, Mammalian Phenotype Ontology

altered ability of any enzyme or their cofactors, to act as catalysts to induce chemical changes in other substances in the kidneys

Members (8):
Akr1a1 Cacna2d2 Ccs Dsel Galc Lpin1 Lpin3 Tpi1

Exact source: MP:0014973
